TMEM237 (Homo sapiens): relations recorded in curated interaction databases

TMEM237 interacts with ABHD16A (IntAct/BioGRID) [PMID 32296183]; ADAM33 (BioGRID) [PMID 32296183]; ADIPOQ (IntAct/BioGRID) [PMID 32296183]; ALDH3A2 (IntAct/BioGRID) [PMID 26638075]; APOD (IntAct/BioGRID) [PMID 32296183]; APOL3 (IntAct/BioGRID) [PMID 32296183]; AQP1 (IntAct/BioGRID) [PMID 32296183]; ARF6 (BioGRID) [PMID 34079125]; ATP13A1 (IntAct/BioGRID) [PMID 32296183]; BCAP31 (IntAct/BioGRID) [PMID 26638075]; BET1 (IntAct/BioGRID) [PMID 32296183]; BLCAP (IntAct/BioGRID) [PMID 32296183]; BNIP2 (IntAct/BioGRID) [PMID 32296183]; BPIFA1 (IntAct/BioGRID) [PMID 26186194, 28514442, 33961781]; BPIFB1 (IntAct/BioGRID) [PMID 26186194, 28514442, 33961781]; BTN2A2 (IntAct/BioGRID) [PMID 32296183]; C1GALT1 (BioGRID) [PMID 32296183]; C3orf52 (IntAct/BioGRID) [PMID 32296183]; C4orf3 (IntAct/BioGRID) [PMID 32296183]; CANX (BioGRID) [PMID 35271311]; CBLIF (IntAct/BioGRID) [PMID 32296183]; CCDC167 (IntAct/BioGRID) [PMID 32296183]; CCDC47 (IntAct/BioGRID) [PMID 26638075, 35271311]; CD53 (IntAct/BioGRID) [PMID 32296183]; CDC42 (BioGRID) [PMID 31871319].
TMEM237 interacts with CDKAL1 (IntAct/BioGRID) [PMID 26638075]; CDS1 (IntAct/BioGRID) [PMID 32296183]; CFHR5 (IntAct/BioGRID) [PMID 32296183]; CFTR (IntAct) [PMID 35156780, 36012204]; CKAP4 (IntAct/BioGRID) [PMID 26638075]; CLDN4 (IntAct/BioGRID) [PMID 32296183]; CLGN (BioGRID) [PMID 33961781]; CLN6 (IntAct/BioGRID) [PMID 32296183]; CMTM6 (IntAct/BioGRID) [PMID 27173435]; CNIH3 (IntAct/BioGRID) [PMID 32296183]; COPA (IntAct/BioGRID) [PMID 26638075]; COPB2 (IntAct/BioGRID) [PMID 26638075]; CTSA (BioGRID) [PMID 32296183]; CUL1 (BioGRID) [PMID 35831314]; CXCL16 (BioGRID) [PMID 32296183]; CXCL9 (IntAct/BioGRID) [PMID 32296183]; CYB5B (IntAct/BioGRID) [PMID 32296183]; DNAJC5 (BioGRID) [PMID 33957083]; ECH1 (IntAct/BioGRID) [PMID 26638075]; EEA1 (BioGRID) [PMID 35831314]; EFNA5 (IntAct/BioGRID) [PMID 32296183]; EMC1 (IntAct/BioGRID) [PMID 26638075]; EMC2 (IntAct/BioGRID) [PMID 26638075]; EMC3 (IntAct/BioGRID) [PMID 26638075]; EMC6 (IntAct/BioGRID) [PMID 26638075, 32296183].
TMEM237 interacts with EMC8 (IntAct/BioGRID) [PMID 26638075]; EMD (IntAct/BioGRID) [PMID 26638075]; EPX (IntAct/BioGRID) [PMID 26186194, 28514442, 33961781]; ERMP1 (IntAct/BioGRID) [PMID 32296183]; EXTL1 (IntAct/BioGRID) [PMID 32296183]; FBXO7 (BioGRID) [PMID 27503909]; FGB (IntAct/BioGRID) [PMID 26186194, 28514442, 33961781]; FKBP14 (IntAct/BioGRID) [PMID 32296183]; FXYD6 (IntAct/BioGRID) [PMID 32296183]; FZD7 (IntAct/BioGRID) [PMID 32296183]; GJB2 (IntAct/BioGRID) [PMID 32296183]; GKN2 (IntAct/BioGRID) [PMID 32296183]; GOLT1B (IntAct/BioGRID) [PMID 26496610]; GPR152 (IntAct/BioGRID) [PMID 32296183]; GPR25 (IntAct/BioGRID) [PMID 32296183]; GPR42 (IntAct/BioGRID) [PMID 32296183]; GRM2 (IntAct/BioGRID) [PMID 32296183]; GUCA2A (IntAct/BioGRID) [PMID 32296183]; GYPA (IntAct/BioGRID) [PMID 32296183]; H4C1 (BioGRID) [PMID 30804502]; H4C11 (BioGRID) [PMID 30804502]; H4C12 (BioGRID) [PMID 30804502]; H4C13 (BioGRID) [PMID 30804502]; H4C14 (BioGRID) [PMID 30804502]; H4C15 (BioGRID) [PMID 30804502].
TMEM237 interacts with H4C16 (BioGRID) [PMID 30804502]; H4C2 (BioGRID) [PMID 30804502]; H4C3 (BioGRID) [PMID 30804502]; H4C4 (BioGRID) [PMID 30804502]; H4C5 (BioGRID) [PMID 30804502]; H4C6 (BioGRID) [PMID 30804502]; H4C8 (BioGRID) [PMID 30804502]; H4C9 (BioGRID) [PMID 30804502]; HDLBP (BioGRID) [PMID 36244648]; HRAS (IntAct/BioGRID) [PMID 30194290]; IER3IP1 (IntAct/BioGRID) [PMID 32296183]; IFNGR1 (IntAct/BioGRID) [PMID 32296183]; IGFBP5 (IntAct/BioGRID) [PMID 32296183]; IGHA1 (IntAct) [PMID 28514442]; IGHA2 (IntAct) [PMID 28514442]; INSIG1 (IntAct/BioGRID) [PMID 32296183]; INSIG2 (IntAct/BioGRID) [PMID 32296183]; JAGN1 (IntAct/BioGRID) [PMID 32296183]; JCHAIN (IntAct/BioGRID) [PMID 26186194, 28514442, 33961781]; KCNJ2 (IntAct) [PMID 32541000]; KRAS (IntAct/BioGRID) [PMID 30194290, 30639242, 34079125]; KTN1 (IntAct/BioGRID) [PMID 26638075]; LAMP1 (BioGRID) [PMID 34079125]; LAT (IntAct/BioGRID) [PMID 32296183]; LEPROTL1 (IntAct/BioGRID) [PMID 32296183].
TMEM237 interacts with LGALS8 (IntAct/BioGRID) [PMID 26186194, 28514442, 33961781]; LPAR3 (IntAct/BioGRID) [PMID 32296183]; LRP10 (IntAct/BioGRID) [PMID 32296183]; LRRC59 (IntAct/BioGRID) [PMID 26638075]; LTA (IntAct/BioGRID) [PMID 32296183]; LTF (IntAct/BioGRID) [PMID 26186194, 28514442]; MACO1 (IntAct/BioGRID) [PMID 26638075]; MAT2A (BioGRID) [PMID 35831314]; METAP2 (BioGRID) [PMID 35831314]; MFF (IntAct/BioGRID) [PMID 32296183]; MFSD5 (IntAct/BioGRID) [PMID 32296183]; MFSD6 (IntAct/BioGRID) [PMID 32296183]; MMGT1 (IntAct/BioGRID) [PMID 26638075]; MS4A13 (IntAct/BioGRID) [PMID 32296183]; MTDH (IntAct/BioGRID) [PMID 26638075]; MTPN (IntAct/BioGRID) [PMID 26638075]; NPHP1 (IntAct/BioGRID) [PMID 26638075, 33961781]; NRAS (IntAct/BioGRID) [PMID 30194290, 30639242]; OPRD1 (IntAct/BioGRID) [PMID 32296183]; ORMDL3 (IntAct/BioGRID) [PMID 32296183]; OTOP2 (IntAct/BioGRID) [PMID 32296183]; OTOP3 (IntAct/BioGRID) [PMID 32296183]; PIGR (IntAct/BioGRID) [PMID 26186194, 28514442, 33961781]; PLPPR2 (IntAct/BioGRID) [PMID 32296183]; PNLIPRP1 (IntAct/BioGRID) [PMID 32296183].
TMEM237 interacts with POMGNT1 (IntAct/BioGRID) [PMID 32296183]; PPIA (BioGRID) [PMID 26186194, 28514442, 33961781]; PPIB (BioGRID) [PMID 26186194, 28514442, 33961781]; PRB1 (BioGRID) [PMID 32296183]; PRNP (IntAct/BioGRID) [PMID 18482256]; RAB2A (BioGRID) [PMID 34079125]; RAC1 (BioGRID) [PMID 31871319]; RAC2 (BioGRID) [PMID 31871319]; RAC3 (BioGRID) [PMID 31871319]; RAE1 (IntAct/BioGRID) [PMID 26638075]; RAF1 (BioGRID) [PMID 36244648]; RETREG3 (IntAct/BioGRID) [PMID 32296183]; RHD (IntAct/BioGRID) [PMID 32296183]; RHOA (BioGRID) [PMID 31871319]; RHOB (BioGRID) [PMID 31871319, 34079125]; RHOC (BioGRID) [PMID 31871319]; RHOD (BioGRID) [PMID 31871319]; RHOF (BioGRID) [PMID 31871319]; RHOG (BioGRID) [PMID 31871319]; RHOH (BioGRID) [PMID 31871319]; RHOJ (BioGRID) [PMID 31871319]; RHOQ (BioGRID) [PMID 31871319]; RHOU (BioGRID) [PMID 31871319]; RNF4 (BioGRID) [PMID 29180619]; ROBO2 (IntAct/BioGRID) [PMID 32296183].
TMEM237 interacts with RPRM (IntAct/BioGRID) [PMID 32296183]; RUSF1 (IntAct/BioGRID) [PMID 32296183]; RXFP1 (BioGRID) [PMID 33961781]; SARS2 (BioGRID) [PMID 35831314]; SEC22A (IntAct/BioGRID) [PMID 32296183]; SERP2 (IntAct/BioGRID) [PMID 32296183]; SERPINE1 (IntAct/BioGRID) [PMID 32296183]; SFXN5 (IntAct/BioGRID) [PMID 32296183]; SLC12A7 (IntAct/BioGRID) [PMID 32296183]; SLC16A4 (IntAct/BioGRID) [PMID 32296183]; SLC29A2 (IntAct/BioGRID) [PMID 32296183]; SLC2A5 (IntAct/BioGRID) [PMID 32296183]; SLC30A8 (IntAct/BioGRID) [PMID 32296183]; SLC35A4 (IntAct/BioGRID) [PMID 32296183]; SLC35B2 (IntAct/BioGRID) [PMID 32296183]; SLC35B4 (IntAct/BioGRID) [PMID 32296183]; SLC35E4 (IntAct/BioGRID) [PMID 32296183]; SLC35G1 (IntAct/BioGRID) [PMID 32296183]; SLC38A2 (IntAct/BioGRID) [PMID 32296183]; SLC38A7 (IntAct/BioGRID) [PMID 32296183]; SLC39A2 (IntAct/BioGRID) [PMID 32296183]; SLC39A9 (IntAct/BioGRID) [PMID 32296183]; SLC41A1 (IntAct/BioGRID) [PMID 32296183]; SLC41A2 (IntAct/BioGRID) [PMID 32296183]; SLC52A1 (IntAct/BioGRID) [PMID 32296183].
TMEM237 interacts with SLC5A4 (IntAct/BioGRID) [PMID 32296183]; SLC7A1 (IntAct/BioGRID) [PMID 32296183]; SLC7A3 (IntAct/BioGRID) [PMID 32296183]; SP1 (BioGRID) [PMID 35831314]; SRP72 (IntAct/BioGRID) [PMID 26638075]; SRP9 (IntAct/BioGRID) [PMID 26638075]; SRPRA (IntAct/BioGRID) [PMID 26638075]; ST6GAL2 (IntAct/BioGRID) [PMID 32296183]; STRIT1 (IntAct) [PMID 32296183]; STX8 (IntAct/BioGRID) [PMID 32296183]; TLCD4 (IntAct/BioGRID) [PMID 32296183]; TM4SF19 (IntAct/BioGRID) [PMID 32296183]; TM6SF2 (IntAct/BioGRID) [PMID 32296183]; TMEFF2 (IntAct/BioGRID) [PMID 32296183]; TMEM107 (IntAct/DIP/BioGRID) [PMID 26595381, 32296183]; TMEM11 (IntAct/BioGRID) [PMID 32296183]; TMEM128 (IntAct/BioGRID) [PMID 32296183]; TMEM144 (IntAct/BioGRID) [PMID 32296183]; TMEM147 (IntAct/BioGRID) [PMID 32296183]; TMEM17 (IntAct/BioGRID) [PMID 26638075]; TMEM179B (IntAct/BioGRID) [PMID 32296183]; TMEM201 (IntAct/BioGRID) [PMID 32296183]; TMEM254 (IntAct/BioGRID) [PMID 32296183]; TMEM42 (IntAct/BioGRID) [PMID 32296183]; TMEM60 (IntAct/BioGRID) [PMID 32296183].
TMEM237 interacts with TMEM72 (IntAct/BioGRID) [PMID 32296183]; TMEM86B (IntAct/BioGRID) [PMID 32296183]; TOR1AIP1 (IntAct/BioGRID) [PMID 26638075]; TRARG1 (BioGRID) [PMID 32296183]; UNC93A (IntAct/BioGRID) [PMID 32296183]; UNC93B1 (IntAct/BioGRID) [PMID 32296183]; UPK1B (IntAct/BioGRID) [PMID 32296183]; VAMP3 (IntAct/BioGRID) [PMID 32296183]; VEGFA (IntAct/BioGRID) [PMID 32296183]; WDR81 (IntAct/BioGRID) [PMID 26638075]; YIPF6 (IntAct/BioGRID) [PMID 32296183]; ZFPL1 (IntAct/BioGRID) [PMID 32296183]; ZG16B (IntAct/BioGRID) [PMID 26186194, 28514442, 33961781]; ZRANB1 (BioGRID) [PMID 35944360].
TMEM237 is in a complex with AHI1 (IntAct) [PMID 14681455, 22179047, 28401750, 32726168]; B9D1 (IntAct) [PMID 14681455, 22179047, 28401750, 32726168]; B9D2 (IntAct) [PMID 14681455, 22179047, 28401750, 32726168]; CC2D2A (IntAct) [PMID 14681455, 22179047, 28401750, 32726168]; MKS1 (IntAct) [PMID 14681455, 22179047, 28401750, 32726168]; TCTN1 (IntAct) [PMID 14681455, 22179047, 28401750, 32726168]; TCTN2 (IntAct) [PMID 14681455, 22179047, 28401750, 32726168]; TCTN3 (IntAct) [PMID 14681455, 22179047, 28401750, 32726168]; TMEM107 (IntAct) [PMID 14681455, 22179047, 28401750, 32726168]; TMEM17 (IntAct) [PMID 14681455, 22179047, 28401750, 32726168]; TMEM216 (IntAct) [PMID 14681455, 22179047, 28401750, 32726168]; TMEM231 (IntAct) [PMID 14681455, 22179047, 28401750, 32726168]; TMEM67 (IntAct) [PMID 14681455, 22179047, 28401750, 32726168].